FABP4 (Homo sapiens): relations recorded in MSigDB transcription factor motif sets

FABP4 has its expression controlled by ATP12A; BACH1; CEBPB; CEBPD; FOXA1; FOXD3; FOXF2; FOXJ2; FOXO4; JUN [PMID 20145251]; LEF1; MEF2A; NFE2L1; ONECUT1; POU6F1.